# phosphate ion transport

Organism: Danio rerio
Source: Gene Ontology annotations
Aspect: biological process
Evidence codes: IDA direct assay; IEA electronic annotation; ISS sequence or structural similarity

The directed movement of phosphate ions into, out of or within a cell, or between cells, by means of some agent such as a transporter or pore.

Genes annotated directly (6):
- slc17a6a (solute carrier family 17 member 6a): involved in, ISS
- slc17a6b (solute carrier family 17 member 6b): involved in, ISS
- slc20a1a (solute carrier family 20 member 1a): involved in, IEA
- slc20a1b (solute carrier family 20 member 1b): involved in, IEA
- slc20a2 (solute carrier family 20 member 2): involved in, IEA
- slc34a2b (solute carrier family 34 member 2b): acts upstream of or within, IDA PMID:12488247

Further genes annotated to more specific terms (9):
ankha, ankhb, slc17a8, slc25a10a, slc34a1a, slc34a1b, slc37a2, slc37a4b, xpr1b

Identifier: GO:0006817
Parent terms: is a inorganic anion transport
Child terms with annotated genes: phosphate ion transmembrane transport (8); sodium-dependent phosphate transport (6)
